# Tonsil-L2-Early PC Precursor

Organism: Homo sapiens
Source: Enrichr library Azimuth 2023
Set type: marker genes of a cell type
Resource: https://azimuth.hubmapconsortium.org/

Genes (9):
FMNL2, SPARCL1, RASSF6, TMEM52B, PRDM1, PPP1R17, NKX6-3, LINC01484, ETV7
